ZNF606 (zinc finger protein 606)
Homo sapiens, ChEA3, ARCHS4 co-expression library

Content: the 300 genes whose expression follows the factor's most closely across public RNA-seq samples

Co-expressed genes (300):
TUBA1A MLLT11 WSB1 NREP USP49 ZNF879 SOX11 FNBP1L TUBB2B FZD3 GSTA4 TTC3 ATAT1 CRMP1 MAGED4B SSBP2 LRRC59 DPYSL5 ZNF730 PCDHB2 MN1 SZRD1 U2AF2 ZNF713 MARCHF6
ICA1L RUFY3 ZNF738 KLHL7 TUBB3 WDR1 TMSB15A FAM120A RCN2 NOVA1 HDAC2 MAPK10 CCDC90B MAGED4 EFHC1 ST8SIA2 DNAJB7 NACC1 EIF4G1 FAM227A STMN1 PGAP1 IFT81 HDGF TLN1
INA ZNF260 ZNF382 CAPNS1 ISY1-RAB43 ZC2HC1A BAZ2B UPF1 MGAT4B IRAK1 ZKSCAN1 DCDC1 FXYD6 ATXN7L3 MOGS GANAB MYH9 MINK1 TMEM169 RAB1B LRRC49 SLC4A2 CDH2 SANBR RAD23B
PRPF19 APH1A ZNF529 RPS26P52 FEZ1 RAB35 FOXG1 LRRC74BNL NOP9 TRAF7 ARAFP2 YWHAQ RPGRIP1L ZNF253 TIA1 INF2 CENPB ARHGDIA MAP1B PTBP2 ACTN4 CLUH HNRNPL CHMP4B ZDHHC5
PRKCSH ARF3 EIF5A P4HB LINC02210 GNG2 ZNF708 ZNF677 ZNF254 UBE2Q2P2 SRP9 NUCB1 FLII MYO1C ZNF598 SOX4 POU3F3 SPAG16 INPPL1 ABI2 ZNF891 ZNF292 LAMP1 RPS6KA4 MORN4
MAP2 ESRRA ZNF91 CTNNA2 CXADR ZNF793 ZNF626 STMN4 DCC FAM221A LUC7L PLCB3 FGF13 RPL12 NELFB PLEKHM2 PIEZO1 ZBTB8B SND1 TMEM68 VARS1 DRAXIN AKT1 ZNF785 ZDHHC15
PPP6R1 ZNF320 TKT PKM EIF3B SPATA6L DZIP3 RAB5C PRRC2A SUPT6H TCTN1 BLTP2 LASP1 RO60 SOHLH2 CRTAP MAGED1 CRYZL1 PPP1R9B GCN1 ACTN1 DAZAP1 MSN CARM1 HSDL1
PFN2 HNRNPUL1 ZFP14 WNK3 ANXA11 CLPTM1L SDF4 TVP23C CSNK1G2 KLF16 CST13P INTS1 TRIM25 ERF RNFT2 PES1 RUFY2 SLC4A8 NIBAN2 ZNF431 TOX BLCAP GNB2 ZNF568 GTF2IRD2
CLASP2 MYEF2 ZNF566 SLC39A7 AK9 KATNBL1 CFAP221 FLNA CLCN3P1 KIF1C TDRP ZNF197 ZNF426 JPT1 SART1 SMARCD2 ZNF43 ELF4 CHPF2 YKT6 TUBB2A TAGLN3 DVL1 SCAF1 TMEM67
GRIA1 TCF23 CERS2 ATAD3A RPL23AP42 EFCAB6 ERV3-1 NOMO2 IPO7 PPIP5K2 ZNF737 UBE2Z REXO1 EEF2 SLC27A4 GUSBP2 BAG6 TRIM36 PHF19 BEX4 GDAP1 CCDC30 TUT4 ZMYM5 TMEM231
TMEM35A TRIM28 CD200 PCDHA4 ST8SIA1 RSPH10B SEPTIN9 UBE2M GET1 GATAD2A TRO ALYREF CXXC4 LMNB2 ATP1A1 ZNF610 PCDHA10 RBM4B DZANK1 MAP6 EHBP1L1 PTPA ZBTB7B PRKACA NFE2L1
SF3A1 ZNF532 MAGI2 CTDNEP1 YBX1 OAZ1 CEP170 ZNF829 OGFR DAAM1 DNM2 CSRNP3 IQGAP1 ISLR2 ZNF273 RHOC RPL29 MAFK MACROH2A2 SBNO2 ZNF585A TAGLN2 PAAF1 CAPZB SEC61A1
